PHF5A (PHD finger protein 5A)
Homo sapiens, TransmiR v3, ChIP-seq

Level 1: binding at a predicted promoter (8):
- hsa-mir-12136
- hsa-mir-1302-10
- hsa-mir-1302-3
- hsa-mir-4503
- hsa-mir-4793
- hsa-mir-5093
- hsa-mir-6859-2
- hsa-mir-7-3

Level 2: binding at a promoter supported by high-throughput data (5):
- hsa-mir-6859-3
- hsa-mir-4485
- hsa-mir-647
- hsa-mir-1914
- hsa-mir-499a
